Purpura Fulminans
Homo sapiens, Harmonizome dataset DisGeNET Gene-Disease Associations

Link: https://www.disgenet.org/browser/0/1/0/C0085650
Set type: disease
Association: gene-disease associations curated from genetic association studies
Measurement: genetic association by data aggregation from genome-wide association and other genetic association studies

Genes (15):
APC, ADAM10, PROC, PC, SLC25A10, PCBD1, DNAAF3, DNAH5, PRH2, PRH1, PROCR, F5, F2, DNAI1, PROS1
